Cereibacter sphaeroides ATCC 17025: curated Gene Ontology annotations
Source: UniProt-GOA
Evidence codes: IMP mutant phenotype; ISS sequence or structural similarity

cytoplasm (cellular component, GO:0005737)
- hemN (Oxygen-independent coproporphyrinogen III oxidase): located in, ISS

clearance of foreign intracellular DNA (biological process, GO:0044355)
- ago (Protein argonaute): involved in, IMP PMID:24034694

glycerol metabolic process (biological process, GO:0006071)
- glpK (Glycerol kinase): involved in, ISS

heme biosynthetic process (biological process, GO:0006783)
- hemN: involved in, ISS

4 iron, 4 sulfur cluster binding (molecular function, GO:0051539)
- hemN: enables, ISS

DNA endonuclease activity (molecular function, GO:0004520)
- ago: NOT enables, IMP PMID:24034694

coproporphyrinogen dehydrogenase activity (molecular function, GO:0051989)
- hemN: enables, ISS

glycerol kinase activity (molecular function, GO:0004370)
- glpK: enables, ISS

malyl-CoA lyase activity (molecular function, GO:0050083)
- mcl1 (L-malyl-CoA/beta-methylmalyl-CoA lyase): enables, ISS

metal ion binding (molecular function, GO:0046872)
- mcl1: enables, ISS
